# Embryonic_carcinoma_cell_line

Organism: Homo sapiens
Source: Enrichr library Jensen TISSUES
Set type: genes or proteins expressed in a tissue or cell type
Resource: http://tissues.jensenlab.org/

Genes (9):
GCNT2, BRD9, ZNF501, GRAMD4, TLN1, ARL8B, NR6A1, COPE, ACYP1
